# dolichyl pyrophosphate Man9GlcNAc2 alpha-1,3-glucosyltransferase activity

Organism: Canis lupus familiaris
Source: Gene Ontology annotations
Aspect: molecular function
Evidence codes: IBA biological aspect of ancestor; IEA electronic annotation

Catalysis of the addition of the first glucose residue to the lipid-linked oligosaccharide precursor for N-linked glycosylation; the transfer of glucose from dolichyl phosphate glucose (Dol-P-Glc) on to the lipid-linked oligosaccharide Man(9)GlcNAc(2)-PP-Dol.

Genes annotated directly (1):
- ALG6 (ALG6 alpha-1,3-glucosyltransferase): enables, IEA; IBA

Identifier: GO:0042281
Synonyms: dolichyl-P-Glc:Man9GlcNAc2-PP-dolichyl glucosyltransferase activity
Parent terms: is a dolichyl-phosphate-glucose-glycolipid alpha-glucosyltransferase activity
